Organism: Homo sapiens
Source: ChEA3 tissue library, lymphatic
Content: genes co-expressed with the factor in samples of this tissue

Co-expressed genes (300):
TMEM248, TNKS2, SFPQ, UBP1, DCAF16, AHCTF1, LANCL1, IPO8, ATL2, URI1, PKN2, FHIP2A, PPP4R3A, TNRC6A, TOMM70, FBXL3, SCAF8, GTF2A1, ADNP, ZC3H11A, PUM2, WDR82, PSME4, NUFIP2, KDM3B,
GSPT1, SUDS3, FAM20B, OSBP, UTP14C, ICE1, ZNF623, STT3B, CDK13, KIDINS220, THAP12, SMAD4, BAZ1B, ZFP91, UBXN7, BTBD1, PAFAH1B1, ZBTB37, NAA30, FNTA, PRP4K, RANBP2, NIPA1, ZNF12, TOP2B,
MFN1, DDX42, DPY19L3, RBM15B, AP1G1, CAND1, UBR5, ZDHHC17, TCF20, EIF4B, RBM27, ATP11B, CLSTN1, DLG1, SENP6, SOCS7, ZFP62, ANKIB1, SECISBP2L, RBBP6, HP1BP3, UHRF2, SYNCRIP, PTAR1, MTX3,
RALGAPB, NUCKS1, KLHDC10, VPS54, CUL4B, STAM2, YTHDC1, FAM199X, KMT5B, SUZ12, PICALM, ECPAS, DNAJC21, FMR1, ARFGEF1, MTMR10, PPP1CC, DDX17, PIK3CA, FBXO11, LRPPRC, GOPC, ICE2, YTHDC2, SNX30,
WDR26, PPP3R1, ZNF510, ETS1, GSK3B, ESYT2, KHNYN, TTC3, USP7, HNRNPH1, ELK4, CCDC14, LMAN1, CREBZF, CAPN7, DHX36, DDI2, TMEM65, SP3, MTDH, KIF3B, ANKRD61, LSM14B, MSL2, BICD2,
ASXL1, PPP4R3B, DGKH, BPNT2, POLI, CDV3, RYBP, RAD23B, RASSF3, HNRNPUL1, MTMR12, HECTD1, CNOT11, FBXW7, ADNP2, ERBIN, AFF4, ZBTB18, MGA, CELF1, ZBTB41, GPD2, DESI2, WRNIP1, USP12,
NPHP3, MBTD1, MSL1, FAM168B, TAF4, PPP2R5E, UBL3, ZMYND11, KLHL36, RYK, C21orf140, ZNF587, ZKSCAN1, DDHD2, PJA2, KIAA0232, GXYLT1, TRAPPC10, MALT1, TRIP12, GCFC2, RCN2, PTCH1, MAP3K2, PSIP1,
UBR3, XPO4, DENND11, MAN1A2, ARL5A, RPL4, GOLGA3, PPM1A, KLC1, KCTD20, DYNLL2, AMIGO1, CUL4A, ANAPC1, STRN, SF3B1, ITCH, BMPR1A, TSC1, SMCR8, ATG14, ARL5B, RRP1B, PDS5A, PAPOLA,
FAR1, SLC4A7, TMEM87B, TMEM245, DDX3X, RAB3GAP1, ATXN1L, ZDHHC23, CCNT2, APPL2, PALS1, SENP3, FAM120A, NAP1L2, KLF13, SRSF8, ZNF189, PDCD2, COPG2, CHD6, NOP9, TGFBRAP1, KPNB1, TAF5L, EDEM1,
NEU3, FKTN, RNF169, TMEM181, PPP6R3, KDM5C, AGO1, VHL, USP22, DIS3, SLC25A36, GTF3C4, STIMATE, TOPBP1, RP11-110I1.5, TMOD2, CCDC39, TSLIG3B, AGL, EDEM3, AFG3L2, KIAA1143, BRWD3, MARK3, USP34,
SPAG9, UBQLN1, UFL1, QSER1, SKIL, ZBTB12, ZNF841, ZFYVE16, TRAK1, ZCCHC3, SMC5, TRRAP, ZNF354C, CREBL2, PCMTD2, PWWP2A, ZNF532, GRSF1, FAN1, EPM2AIP1, NCOA1, SP1, FAF1, PM20D2, PURA,
GTF2IP4, IPO7, KDM1A, UBE3A, YWHAG, ATMIN, CDK19, LBH, MCL1, SNTB2, CD2AP, DMXL1, CCNT1, BRWD1, ZC3H7A, EEF1A1, STAG2, WAPL, SPCS3, GRAMD1C, KCMF1, PHF10, PIP4K2B, PREPL, PBRM1

Transcription factor: PURB (purine rich element binding protein B)
